Set: zic4
Species: Homo sapiens
Database: Harmonizome dataset GeneRIF Biological Term Annotations
Description: Zic family member 4. This gene encodes a member of the ZIC family of C2H2-type zinc finger proteins. Members of this family are important during development, and have been associated with X-linked visceral heterotaxy and holoprosencephaly type 5. This gene is closely linked to the gene encoding zinc finger protein of the cerebellum 1, a related family member on chromosome 3. Heterozygous deletion of these linked genes is involved in Dandy-Walker malformation, which is a congenital cerebellar malformation. Multiple transcript variants have been identified for this gene. [provided by RefSeq, Dec 2009] (NCBI Entrez Gene Database, 84107)
Set type: biological term
Association: gene-biological term associations from literature-supported statements describing functions of genes
Measurement: association by literature curation

Genes (2):
ZIC4, ZIC1
